Organism: Mus musculus
Source: Rat Genome Database disease ontology annotations
Evidence codes: IMP mutant phenotype; ISO sequence orthology

Genes annotated directly (7):
- Grm1 (glutamate receptor, metabotropic 1): ameliorates, IMP PMID:19936864
- Cyp2d22 (cytochrome P450, family 2, subfamily d, polypeptide 22): susceptibility, ISO PMID:15349706
- Abcb1a (ATP-binding cassette, sub-family B member 1A): susceptibility, ISO PMID:23515680
- Agt (angiotensinogen): ISO from CTD PMID:8527259
- Grm5 (glutamate receptor, metabotropic 5): ameliorates, IMP PMID:19936864
- Cyp2b10 (cytochrome P450, family 2, subfamily b, polypeptide 10): susceptibility, ISO PMID:28184434
- Avp (arginine vasopressin): ISO from CTD PMID:11914425

Disease: Drug Overdose
Accidental or deliberate use of a medication or street drug in excess of normal dosage.
Identifier: DOID:9001189
Synonyms: Drug Overdoses
Parent terms: is a drug dependence
